Phenotype: abnormally posteriorly mislocalised primordial germ cell
Species: Xenopus laevis
Database: Xenbase phenotype annotations
Description: Abnormal(ly) mislocalised posteriorly of primordial germ cell (Temporary definition).
Identifier: XPO:0115615

Genes whose perturbation gives this phenotype (2):
- grip2.L (glutamate receptor interacting protein 2 L homeolog): mRNA injection PMID:17936745
- grip2.S (glutamate receptor interacting protein 2 S homeolog): mRNA injection PMID:17936745
